GO term: UDP-galactose transmembrane transporter activity
Species: Danio rerio
Database: Gene Ontology annotations
Description: Enables the transfer of a UDP-galactose from one side of a membrane to the other. UDP-galactose is a substance composed of galactose in glycosidic linkage with uridine diphosphate.
Identifier: GO:0005459
Parent terms: is a pyrimidine nucleotide-sugar transmembrane transporter activity
Aspect: molecular function
Evidence codes: IBA biological aspect of ancestor

Genes annotated directly (2):
- slc35a3a (solute carrier family 35 member A3a): enables, IBA
- slc35b1 (solute carrier family 35 member B1): enables, IBA
